Organism: Homo sapiens
Source: ChEA3 tissue library, brain
Content: genes co-expressed with the factor in samples of this tissue

Co-expressed genes (300):
FABP7, C3orf70, ITGB8, PTPRZ1, HMGCS1, SRGAP2C, CA12, RFTN2, RP11-693J15.3, CTC-441N14.4, SEPTIN7, MZT1P1, UGT2B26P, MAGEB17, TRAPPC11, AC231657.1, RP11-21I4.2, MRM3P1, NFIB, B3GALT1, DUSP6, DDX3X, C6orf62, SLC35F1, CDK6,
NFIA, AC073464.6, CHD9, TRIB2, RP11-356M17.1, ACNATP, ELOVL2, GJA3, FER, CSNK1A1, SEMA5A, SLC35A1, SOX6, SACS, FAM171B, SEPTIN14P21, FNBP1L, FRYL, SDCBP, SLC25A15P5, PHIP, SOX9, SNCAIP, TOP2B, REV3L,
SNRPGP10, PON2, MED28P1, DDX5, MMP16, LIPG, BNIP2, DCTN4, TIGD1, PTGFRN, SRGAP2B, PTPRG, TMEM33, TTC3, RC3H2, RBL2, DBI, ROBO2, SUB1, UBA6, SEPTIN2, ZNF292, SEMA6D, PHC3, SEPTIN11,
ANGPTL1, COPB1, ZNF654, RSPRY1, N4BP2L2, PGM3, BMPR1A, EIF4G2, SKIC3, ADAM9, FAM13C, TUBA1A, BZW1, DTWD1, TFPI, CMTR2, MTND2P30, KBTBD2, AVPR1B, NBPF14, FAM111A, BCL11B, SYNE2, ABCC9, ANKRD50,
MAP3K1, MIR9-1HG, TCF4, LONRF1, USP34, CEP170, RFX3, TMBIM6, IL33, MTND2P17, KLHL28, POLR2B, RIMKLB, SEL1L3, GOLGA4, AC008072.1, ARHGAP5, SF3B1, OGA, CALU, CAND1, ZNF827, TCF12, SESN3, ETNK1,
SRSF6, POGZ, PTEN, LYPLA2P2, RDH16, XPO1, NHSL1, ZMYM2, XPR1, HEATR5A, LDHAL6CP, CANX, ZNF644, OPHN1, CAPZA2, KLF12, FOXG1, SAR1B, FKBP9, EXOGP1, RP11-1053O12.1, HAO2, MTND6P5, PAG1, ANKFN1,
BNIP3L, RP11-500M8.7, SALL3, FMO5, FNIP1, FBXO11, ZNF518B, RANBP17, CAMK2D, RNF180, IGFL4, RP11-95I19.1, TANC2, CEP350, KIDINS220, ETV5, RAB31, UBE2W, PJA2, RRAGD, ZNF558, GAD1, AKR1B15, GADL1, RARS2,
POTEC, THUMPD1, KMT2C, ANKIB1, PIK3C2A, MIB1, ROBO1, PPP6R3, FAM110B, GPBP1, JMJD1C, WSB1, STT3A, MGA, SOS2, FGD4, ORC4, CYP2F2P, AC004461.4, HBP1, PARP4P3, SHC4, SSBP2, KLHDC8A, RRM1,
TMCC1, DDX6, HTN1, DHX40, RNF19A, HLTF, PDCD4, MORF4L1, SNX27, ZDBF2, PPIP5K2, LRP6, BCLAF1, ADNP, RANBP2, PATE4, NXNL2, DNAJC10, CCNT1, ARL10, EDEM3, GRIA1, AHCTF1, RCOR3, CTNND1,
IBTK, HAPSTR1, TP53INP1, CPNE3, MARCKS, IVNS1ABP, PPP1CB, SMCHD1, SLC35A5, C5orf67, SEMA3A, SRSF3, SLC38A2, APC, SETBP1, ASTN2, APOL4, RP11-203I2.2, PCNX1, RP3-481A17.1, LINC02898, CDK1, PHKB, MAML2, JAKMIP2,
UBR5, PTAR1, SLF2, ARL6IP1, KAT2B, AKAP13, RUFY3, PCMTD1, HTN3, THOC2, FAT1, PGGT1B, MLH3, PDIK1L, DENND1B, TMEM182, DLG5, NEUROD6, CLK1, ZNF91, CD164, ADAMTS3, HECTD2, UEVLD, AC012513.4,
PPP1R12A, TAOK1, USP9X, SEMA6A, CLCN3, NPIPB9, STMN1, CH17-264B6.4, ST6GALNAC5, MAP1B, HYLS1, PUS7L, MAPK1IP1L, BLOC1S6, ADH5P2, PTPN4, MORC4, IDH1, AFF4, ALMS1, GNAI3, PRKD3, TECRL, MATR3, TMEM263

Transcription factor: ZNF229 (zinc finger protein 229)
